Organism: Canis lupus familiaris
Source: Gene Ontology annotations
Aspect: cellular component
Evidence codes: IBA biological aspect of ancestor; IEA electronic annotation

Genes annotated directly (4):
- CDC73 (cell division cycle 73): part of, IEA
- CTR9: colocalizes with, IEA | part of, IBA; IEA
- LEO1: part of, IEA; IBA
- PAF1: part of, IEA; IBA

Genes annotated directly: part of, IBA; IEA (6):
A0A8I3MQ35, A0A8I3PI41, A0A8I3RQG3, PEX2, RTF1, SKIC8

GO term: Cdc73/Paf1 complex
A multiprotein complex that associates with RNA polymerase II and general RNA polymerase II transcription factor complexes and may be involved in both transcriptional initiation and elongation. In Saccharomyces the complex contains Paf1p, Cdc73p, Ctr9p, Rtf1p, and Leo1p.
Identifier: GO:0016593
Synonyms: Paf1 complex; Paf1p complex
Parent terms: is a transcription elongation factor complex; part of RNA polymerase II, holoenzyme
